Protein delta homolog 1 (DLK1)
Therapeutic Target Database, clinical trial target

Gene: DLK1
Synonyms: pG2; DLK-1
Function: May have a role in neuroendocrine differentiation.

Drugs by highest clinical status
Phase 1: GDC0134 (inhibitor)
